rhizomelic chondrodysplasia punctate type 4
Xenopus laevis, Alliance of Genome Resources disease annotations

A rhizomelic chondrodysplasia punctate that has material basis in homozygous or compound heterozygous mutation in the FAR1 gene on chromosome 11p15, which is required for the conversion of fatty acyl-CoAs to fatty alcohols, causing reduction or complete loss of FAR1 activity result in peroxisomal FAR1 deficiency.

Identifier: DOID:0081243
Synonyms: FATTY ACYL-COA REDUCTASE 1 DEFICIENCY; Peroxisomal Fatty Acyl-CoA Reductase 1 Disorder; PFCRD
Parent terms: is a rhizomelic chondrodysplasia punctata; is a lipid metabolism disorder
Evidence codes: IEA electronic annotation

Associated genes (2):
- far1.L (fatty acyl-CoA reductase 1 L homeolog): implicated via orthology, IEA based on FAR1 (Hsa)
- far1.S (fatty acyl-CoA reductase 1 S homeolog): implicated via orthology, IEA based on FAR1 (Hsa)
